microRNA set: UCCUUGG
Species: Sus scrofa
Database: miEAA, miRBase Seed family mature

microRNAs (1):
ssc-miR-9829-5p
